Organism: Caenorhabditis elegans
Source: WormBase anatomy annotations

Genes expressed here (5):
- hcp-3 (Histone H3-like centromeric protein hcp-3): uncertain, WBPaper00005281
- elt-6 (Transcription factor elt-6): WBPaper00004833
- pha-4 (Defective pharyngeal development protein 4): WBPaper00040986; WBPaper00003134
- hlh-2 (Helix-loop-helix protein hlh-2): WBPaper00002826
- egl-18 (Putative transcription factor egl-18): WBPaper00004833

Genes expressed here: WBPaper00040986 (28):
aptf-4, attf-2, B0310.2, ceh-43, ceh-6, cnd-1, die-1, egl-27, eor-1, F16B12.6, fkh-4, gadr-1, glp-1, hlh-3, hmg-1.2, lin-11, lin-13, lsy-27, mml-1, nfyb-1, pes-1, sdc-2, sdz-38, sma-9, swsn-7,
T22C8.3, tbx-11, ZK185.1

Structure: ABarapap
embryonic cell
Identifier: WBbt:0006334
Parent terms: is a embryonic cell
